nicardipine
Homo sapiens, DSigDB

Evidence: ChEMBL activity

Targets (5):
- ATAD5 (ATPase family AAA domain containing 5): Potency 16353.5 nM
- CBX1 (chromobox 1): Potency 22387.2 nM
- DRD1 (dopamine receptor D1): Potency 7079.5 nM
- EHMT2 (euchromatic histone lysine methyltransferase 2): Potency 29934.9 nM
- MTOR (mechanistic target of rapamycin kinase): Potency 18492.7 nM
